# Hyperlipidemia

Organism: Homo sapiens
Source: Human Protein Atlas

Genes (4):
LPL, LDLRAP1, APOE, APOC2
